Gene group: Small G protein signaling modulators (SGSM)
Species: Homo sapiens
Database: HGNC gene groups
Description: References: PMID:17509819.
Identifier: HGNC group 751

Members (3):
- SGSM3 (small G protein signaling modulator 3)
- SGSM2 (small G protein signaling modulator 2)
- SGSM1 (small G protein signaling modulator 1)
